GO term: sperm principal piece
Species: Xenopus laevis
Database: Gene Ontology annotations
Description: The segment of the sperm flagellum where the mitochondrial sheath ends, and the outer dense fibers (ODFs) associated with outer axonemal doublets 3 and 8 are replaced by the 2 longitudinal columns of the fibrous sheath (FS) which run the length of the principal piece and are stabilized by circumferential ribs. The principal piece makes up ~2/3 of the length of the sperm flagellum and is defined by the presence of the FS and of only 7 (rather than 9) ODFs which taper and then terminate near the distal end of the principal piece.
Identifier: GO:0097228
Parent terms: is a cellular anatomical structure; part of sperm flagellum
Aspect: cellular component
Evidence codes: IEA electronic annotation

Genes annotated directly (1):
- spag6.L (sperm associated antigen 6 L homeolog): located in, IEA
